mitochondrial DNA depletion syndrome 14
Saccharomyces cerevisiae S288C, Alliance of Genome Resources disease annotations

A mitochondrial DNA depletion syndrome that is characterized by severe lethal infantile mitochondrial encephalomyopathy and hypertrophic cardiomyopathy, with hypotonia and peripheral hypertonia with opisthotonic posturing, as well as feeding difficulties and profound neurodevelopmental delay, and has material basis in homozygous mutation in the OPA1 mitochondrial dynamin like GTPase gene on chromosome 3q29.

Identifier: DOID:0080336
Synonyms: mitochondrial DNA depletion syndrome 14 (cardioencephalomyopathic type); mitochondrial DNA depletion syndrome 14 (encephalocardiomyopathic type); MTDPS14
Parent terms: is a mitochondrial DNA depletion syndrome; is a mitochondrial myopathy; is a mitochondrial encephalomyopathy
Evidence codes: IEA electronic annotation; ISS sequence or structural similarity

Associated genes (1):
- MGM1 (dynamin-related GTPase MGM1): implicated, ISS based on OPA1 (Hsa) PMID:28494813; ISS based on OPA1 (Hsa) PMID:39233737 | implicated via orthology, IEA based on OPA1 (Hsa)
